Gene set: night blindness
Species: Homo sapiens
Database: Harmonizome dataset DISEASES Text-mining Gene-Disease Association Evidence Scores
Set type: disease
Association: gene-disease associations from automated text-mining of biomedical literature
Measurement: association by text-mining

Genes (155):
NYX, CACNA1F, GRM6, TRPM1, RHO, CABP4, GPR179, RDH5, GRK1, GNAT1, NR2E3, PDE6B, LRIT3, RPGR, ABCA4, CYP4V2, ZNF513, SAG, RLBP1, PLIN2, CACNA2D4, RNPC3, PRPF3, CCDC66, TULP1,
EYS, DNASE1L1, GPR158, RPE65, MTMR10, OTUD7A, LRAT, SDK2, RP2, NRL, POC1B, CFAP418, PRPF31, CNGA3, RP9, CRB1, GPR34, NDP, IMPG2, SLC24A1, SEMA4C, RDH10, ABHD2, SDK1, CDK16,
MERTK, USP11, OLFM3, STIL, ZNF41, GUCY2D, CACNA2D3, RCVRN, FAM161A, ZNF81, GK, PRPH2, RGS11, SRPX, CDHR1, PCARE, SUFU, TUB, CHRNA7, EGOT, PDE6G, CRX, KIR2DL4, GNAI3, ROM1,
CTDSP2, SYNJ1, BBS1, ARSI, RBP4, MEGF6, RDH8, PDE6A, LCA5, SUCLG1, SNRNP200, CAPN5, CLRN1, MVK, SLC30A2, CHM, CACNA1D, VSNL1, ARR3, PRPF8, ARRB1, BMP8B, TBR1, TANK, SLC1A7,
GNAT2, STRA6, TRPM3, CHRFAM7A, PRKCG, RDH12, SPTBN1, ARL6, SGPL1, PADI2, BSN, MYBPC1, CKAP5, CNGB3, VAMP2, COCH, RBP3, MCM8, MFRP, TMPO, ITGB6, SOX3, CLCN3, AIPL1, OPN4,
RPGRIP1, TTR, SLC4A4, CRABP2, ZNF77, USH2A, SLC17A7, HTN3, TIMP3, TTPA, GAB2, ATXN7, SIX3, KCNJ10, IMPDH1, UNG, OCA2, CASK, MGAM, KNTC1, CLCN5, CYBB, MAOB, GDF5, APOC2,
MCRIP2, RXRA, CDR1, ADRB3, IDUA
